# L-phenylalanine transmembrane transporter activity

Organism: Gallus gallus
Source: Gene Ontology annotations
Aspect: molecular function
Evidence codes: IEA electronic annotation

Enables the transfer of L-phenylalanine from one side of a membrane to the other. L-phenylalanine is 2-amino-3-phenylpropanoic acid.

Genes annotated directly (3):
- SLC16A2 (solute carrier family 16 member 2): enables, IEA
- SLC16A10 (solute carrier family 16 member 10): enables, IEA
- SLC43A2 (solute carrier family 43 member 2): enables, IEA

Identifier: GO:0015192
Synonyms: L-phenylalanine permease activity
Parent terms: is a aromatic amino acid transmembrane transporter activity; is a L-amino acid transmembrane transporter activity
